phosphatidylinositol 3-kinase complex
Arabidopsis thaliana, Gene Ontology annotations

A protein complex capable of phosphatidylinositol 3-kinase activity and containing subunits of any phosphatidylinositol 3-kinase (PI3K) enzyme. These complexes are divided in three classes (called I, II and III) that differ for their presence across taxonomic groups and for the type of their constituents. Catalytic subunits of phosphatidylinositol 3-kinase enzymes are present in all 3 classes; regulatory subunits of phosphatidylinositol 3-kinase enzymes are present in classes I and III; adaptor proteins have been observed in class II complexes and may be present in other classes too.

Identifier: GO:0005942
Synonyms: 1-phosphatidylinositol 3-kinase complex; phosphoinositide 3-kinase complex; PI3K complex
Parent terms: is a transferase complex, transferring phosphorus-containing groups; is a membrane protein complex; part of extrinsic component of membrane
Child terms with annotated genes: phosphatidylinositol 3-kinase complex, class III (5)
Aspect: cellular component
Evidence codes: IDA direct assay

Genes annotated directly (4):
- VPS34 (vacuolar protein sorting 34): part of, IDA PMID:29897620
- ATG6 (AUTOPHAGY 6): part of, IDA PMID:29897620
- VPS15 (protein kinase family protein / WD-40 repeat family protein): part of, IDA PMID:29897620
- AT2G32760 (UV radiation resistance-associated protein): part of, IDA PMID:29897620

Further genes annotated to more specific terms (1):
AT2G45990
